Set: urethra
Species: Homo sapiens
Database: Harmonizome dataset TISSUES Text-mining Tissue Protein Expression Evidence Scores
Description: The tube through which urine leaves the body. It empties urine from the bladder. (BRENDA Tissue and Enzyme Source Ontology, BTO_0001426)
Set type: tissue
Association: protein-tissue associations from automated text-mining of biomedical literature
Measurement: association by text-mining

Genes (358):
KLK3, CASK, LPP, ADRA1A, AR, ADRA1D, PDE5A, ACP3, ZNF503-AS2, ZNF135, CALCA, CD79A, PURA, HOXA13, MEOX2, SRY, KRT7, TAC1, SHH, SHC4, UPK3A, KRT20, PIDD1, EGFL6, HOXD13,
MEMO1, STK10, LRP4, ATF3, PHB2, SRD5A2, ESR1, NPY, TMX1, UPK2, LMAN1L, FGF8, FLNA, NUFIP2, MAMLD1, TRPV1, APOLD1, FGF10, ACHE, ZNRF4, GUCY2C, NPR1, GP5, SLC25A19, SLC18A3,
LOXL1, ESR2, AMACR, ANKRD28, EHMT1, TXNL4B, NPS, SERPINB3, MTSS1, P2RX3, NGF, BCR, EXTL3, KAT8, OR4F29, HOXA4, PTPRF, ARID2, CHGA, TH, ACE, SLC25A25, HPD, B4GALNT2, CCL7,
HNRNPUL1, HTR5A, KLHL24, PGR, PER2, TUBE1, GRIN2B, GRP, WDFY2, BCKDHA, BMP7, XPO6, HOXB6, BMP4, SCAND1, ERCC5, IMMP2L, LTF, ARHGEF1, ENO2, PDE1C, ATG4C, PDE4A, TIPIN, KRT13,
GOLGA5, NOS1, SEPTIN2, P2RX1, BNC2, PRM3, GLI2, GRAP, DLX6, TRIM37, WTAP, SST, NDUFS4, MYO1D, LIF, CCN1, HGD, PARM1, LAX1, OR10K1, CPLX3, NOS3, SPATA7, CD4, SYDE1,
MCM8, LHFPL5, ATAD2, FNDC3B, FGF2, GLB1, KCNJ11, FOS, HTR1A, TRPA1, PDE6A, EIF4A1, VCX, PRAMEF12, VCX2, ANO1, IER2, NHS, VIP, F3, VCX3B, PDXK, PARP15, MYBPH, PER1,
HSD17B3, TAOK1, EPHB1, PRSS21, ADRA1B, VCX3A, DECR1, GNRH1, FKBP4, ARSI, EPHB2, CHAT, KLHL27, OSCAR, CDC73, TACR1, EDC3, ARMC9, ALPP, ITGA2, CD6, MUC20, CYS1, TP53, B2M,
FBXO42, CDH1, GLI3, AQR, GATA3, STPG1, OR10T2, SLC10A1, SP8, CIAPIN1, GAL, FBXL20, DEFB105B, IRX5, EYA1, GRHL3, ALPG, ALPL, CCN2, ACOT7, PIN4, MAPK8IP1, ZFY, MAP7, EFNB2,
HOXC11, PDPN, ASPSCR1, HOXB7, ELP1, WT1, DNAH8, AKAP3, AKR1D1, CEACAM3, GART, ECI1, NME1-NME2, TRPV4, GCOM1, TRH, AURKAIP1, IGF1, SIX2, NDUFS7, TACR2, MT1M, DNAI1, CDX1, TRPV2,
AKAP4, SMTN, FUT2, PAX8, HBEGF, CLTB, RFK, PCLO, PDE4C, HBA1, SCNN1G, HTR3B, TUBGCP4, MMUT, FAT4, TBX3, GNB1L, HBA2, SRPK1, FUT3, HSPD1, ADCYAP1, PAX7, IFNA2, MB,
CPN1, RBMS1, TGFB3, CDX2, PTN, SGCB, TGFB1, FEZF1, C3, BIRC3, EDNRA, SOSTDC1, TRPC4AP, CD34, AADACL3, SEPTIN3, UGT8, RDH11, NME2, KLHL17, RRM1, RAB43, ANXA4, AFP, UBA52,
MSMB, FZD1, ASGR2, WARS1, PDE11A, AVP, GJA1, NOTCH1, KCNB2, ASGR1, KCNJ8, ARHGEF12, PTCH1, ALB, PAX2, FMOD, PDE1B, CYP11B1, PPP1R12A, THEM5, F8, FERMT1, IRX1, ANLN, MRAP,
IRF6, LEMD3, UST, PATJ, ABCC8, CLPP, HMOX2, IRX6, FGFR2, MINK1, LAMA4, DKC1, GGN, TACR3, ERAS, AURKC, VIM, ACP5, ADRA2A, TRPM8, TXN2, HSD11B1, NTRK2, MON1A, NTRK1,
CD1D, BMP2K, ARF1, IL12B, SIRPA, CYP17A1, ITGB7, NOTCH2NLA, NOTCH2, DLK1, FCGRT, FOXA1, STC1, NDUFAB1, CLEC3A, HLA-DMA, CLEC2B, CLEC10A, DNMT3A, G6PC1, TLR1, HSD17B1P1, CCR5, AMELY, AMELX,
ATP11A, NPPC, IFNB1, CCR3, FOXM1, CD46, HSD11B2, PDGFRA
